Disease: lung disease
Species: Drosophila melanogaster
Database: Alliance of Genome Resources disease annotations
Description: A lower respiratory tract disease in which the function of the lungs is adversely affected by narrowing or blockage of the airways resulting in poor air flow, a loss of elasticity in the lungs that produces a decrease in the total volume of air that the lungs are able to hold, and clotting, scarring, or inflammation of the blood vessels that affect the ability of the lungs to take up oxygen and to release carbon dioxide.
Identifier: DOID:850
Synonyms: LUNG DISEASE, NON-SPECIFIC; lung diseases; Pulmonary Disease; pulmonary diseases
Parent terms: is a lower respiratory tract disease
Child terms with annotated genes: lung-brain developmental disorder (1); respiratory failure (75); pulmonary alveolar proteinosis (8); alveolar echinococcosis (3); newborn respiratory distress syndrome (21); alpha 1-antitrypsin deficiency (17); cystic fibrosis (73); cystic echinococcosis (3); acute chest syndrome (8); obstructive lung disease (269); middle lobe syndrome (1); bronchiolitis (11); pulmonary tuberculosis (52); interstitial lung disease (143); lymphangioleiomyomatosis (13); scimitar syndrome (2); pneumonia (56); pulmonary artery disease (15); pulmonary hypertension (158); hepatopulmonary syndrome (2); Lung Injury (75); Pulmonary Atelectasis (1); Lung Neoplasms (386); Fungal Lung Diseases (26); Bacterial Lung Diseases (29); pulmonary eosinophilia (1)
Further genes annotated only to more specific terms: 645
Evidence codes: IEA electronic annotation

Associated genes (130):
- Spn28Dc (Serpin 28Dc): marker via orthology, IEA based on SERPINE1 (Hsa); IEA based on SERPINE1 (Hsa), Serpine1 (Rno) | implicated via orthology, IEA based on Serpine1 (Rno)
- Eglp3 (Entomoglyceroporin 3): marker via orthology, IEA based on Aqp5 (Rno)
- Pvr (PDGF- and VEGF-receptor related): implicated via orthology, IEA based on Flt1 (Rno) | marker via orthology, IEA based on Kdr (Rno)
- ptc (patched): marker via orthology, IEA based on Ptch1 (Rno)
- lic (licorne): marker via orthology, IEA based on MAP2K3 (Hsa)
- Octalpha2R (alpha2-adrenergic-like octopamine receptor): marker via orthology, IEA based on Adra2a (Rno)
- Timp (Tissue inhibitor of metalloproteases): implicated via orthology, IEA based on Timp2 (Rno)
- ppk22 (pickpocket 22): marker via orthology, IEA based on Scnn1g (Rno)
- Sap-r (Saposin-related): marker via orthology, IEA based on SFTPB (Hsa)
- Atpalpha (Na pump alpha subunit): implicated via orthology, IEA based on Atp1a2 (Rno)
- Ask1 (Apoptotic signal-regulating kinase 1): marker via orthology, IEA based on Map3k5 (Rno)
- Acer (Angiotensin-converting enzyme-related): implicated via orthology, IEA based on ACE2 (Hsa), Ace (Rno) | marker via orthology, IEA based on Ace (Rno), Ace2 (Rno)
- Cat (Catalase): implicated via orthology, IEA based on CAT (Hsa), Cat (Rno) | marker via orthology, IEA based on Cat (Rno)
- Hsc70-3 (Heat shock protein 70 cognate 3): marker via orthology, IEA based on Hspa5 (Rno)
- CG8908 (uncharacterized protein): implicated via orthology, IEA based on ABCA3 (Hsa)
- ry (rosy): marker via orthology, IEA based on Xdh (Rno)
- hh (hedgehog): marker via orthology, IEA based on Shh (Rno)
- ppk12 (pickpocket 12): marker via orthology, IEA based on Scnn1b (Rno)
- Drice (Death related ICE-like caspase): marker via orthology, IEA based on Casp3 (Rno)
- TrpA1 (Transient receptor potential cation channel A1): implicated via orthology, IEA based on Trpa1 (Rno)
- nec (necrotic): implicated via orthology, IEA based on SERPINC1 (Hsa)
- Muc12Ea (Mucin 12Ea): marker via orthology, IEA based on MUC1 (Hsa)
- CG34355 (uncharacterized protein): marker via orthology, IEA based on Thbd (Rno) | implicated via orthology, IEA based on THBD (Hsa)
- Spn28B (Serpin 28B): implicated via orthology, IEA based on SERPINC1 (Hsa)
- mt:CoII (mitochondrial Cytochrome c oxidase subunit II): marker via orthology, IEA based on Mt-co2 (Rno)
- Cont (Contactin): marker via orthology, IEA based on CNTN2 (Hsa)
- Toll-9 (Toll-9): implicated via orthology, IEA based on TLR2 (Hsa), Tlr2 (Rno) | marker via orthology, IEA based on Tlr2 (Rno)
- fw (furrowed): marker via orthology, IEA based on Sele (Rno), Selp (Rno)
- spo (spook): implicated via orthology, IEA based on Cyp1a1 (Rno)
- Pxt (Peroxinectin-like): implicated via orthology, IEA based on MPO (Hsa)
- CG6052 (uncharacterized protein): implicated via orthology, IEA based on ABCA3 (Hsa)
- Akt (Akt kinase): marker via orthology, IEA based on Akt1 (Rno)
- Xpd (Xeroderma pigmentosum D): implicated via orthology, IEA based on ERCC2 (Hsa)
- Gel (Gelsolin): marker via orthology, IEA based on Gsn (Rno)
- Drip (drip): marker via orthology, IEA based on Aqp5 (Rno)
- Fis1 (Fission, mitochondrial 1): marker via orthology, IEA based on Fis1 (Rno)
- Spn38F (Serpin 38F): implicated via orthology, IEA based on SERPINC1 (Hsa)
- CG32271 (uncharacterized protein): implicated via orthology, IEA based on Elane (Rno)
- Muc11A (Mucin 11A): marker via orthology, IEA based on MUC1 (Hsa)
- GstT3 (Glutathione S transferase T3): implicated via orthology, IEA based on GSTT1 (Hsa)
- fzo (fuzzy onions): marker via orthology, IEA based on Mfn2 (Rno)
- ppk8 (pickpocket 8): marker via orthology, IEA based on Scnn1b (Rno)
- Ance-3 (Ance-3): marker via orthology, IEA based on Ace2 (Rno) | implicated via orthology, IEA based on ACE2 (Hsa)
- Tehao (tehao): implicated via orthology, IEA based on TLR2 (Hsa), Tlr2 (Rno), Tlr4 (Rno) | marker via orthology, IEA based on Tlr2 (Rno), Tlr4 (Rno)
- knk (knickkopf): marker via orthology, IEA based on Thbd (Rno) | implicated via orthology, IEA based on THBD (Hsa)
- Dsp1 (Dorsal switch protein 1): marker via orthology, IEA based on Hmgb1 (Rno)
- Opa1 (Optic atrophy 1): marker via orthology, IEA based on Opa1 (Rno)
- cysu (Curly Su): implicated via orthology, IEA based on MPO (Hsa)
- sr (stripe): marker via orthology, IEA based on Egr1 (Rno)
- GstT4 (Glutathione S transferase T4): implicated via orthology, IEA based on GSTT1 (Hsa)
- Atf-2 (Activating transcription factor-2): marker via orthology, IEA based on CREB5 (Hsa)
- AdoR (Adenosine receptor): implicated via orthology, IEA based on Adora1 (Rno), Adora2a (Rno)
- mTor (mechanistic Target of rapamycin): implicated via orthology, IEA based on MTOR (Hsa)
- Spn47C (Serpin 47C): implicated via orthology, IEA based on SERPINC1 (Hsa)
- CG33159 (uncharacterized protein): implicated via orthology, IEA based on Elane (Rno)
- Mul1 (Mitochondrial E3 ubiquitin protein ligase 1): marker via orthology, IEA based on Mul1 (Rno)
- Spn27A (Serpin 27A): implicated via orthology, IEA based on SERPINC1 (Hsa), SERPING1 (Hsa)
- Nach (nach): marker via orthology, IEA based on Scnn1b (Rno)
- CG1492 (uncharacterized protein): marker via orthology, IEA based on Ggt5 (Rno)
- Eglp1 (Entomoglyceroporin 1): marker via orthology, IEA based on Aqp5 (Rno)
- Ptp10D (Protein tyrosine phosphatase 10D): marker via orthology, IEA based on PTPRB (Hsa)
- ppk28 (pickpocket 28): marker via orthology, IEA based on Scnn1b (Rno)
- Myc (Myc): marker via orthology, IEA based on Myc (Rno)
- Spn31A (Serpin 31A): implicated via orthology, IEA based on SERPINC1 (Hsa)
- Spn43Aa (Serpin 43Aa): implicated via orthology, IEA based on SERPINC1 (Hsa)
- Dcp-1 (Death caspase-1): marker via orthology, IEA based on Casp3 (Rno) | implicated via orthology, IEA based on CASP7 (Hsa)
- CG14507 (uncharacterized protein): marker via orthology, IEA based on Pla2g2a (Rno)
- Eglp4 (Entomoglyceroporin 4): marker via orthology, IEA based on Aqp5 (Rno)
- grn (grain): marker via orthology, IEA based on Gata2 (Rno)
- Tsf2 (Transferrin 2): marker via orthology, IEA based on LTF (Hsa)
- Pvf1 (PDGF- and VEGF-related factor 1): marker via orthology, IEA based on Pdgfb (Rno)
- hay (haywire): implicated via orthology, IEA based on ERCC3 (Hsa)
- Spn28Db (Serpin 28Db): implicated via orthology, IEA based on SERPINC1 (Hsa)
- GstT2 (Glutathione S transferase T2): implicated via orthology, IEA based on GSTT1 (Hsa)
- Cyp303a1 (Cytochrome P450 303a1): marker via orthology, IEA based on Cyp2b1 (Rno)
- Arp2 (Actin-related protein 2): marker via orthology, IEA based on ACTR2 (Hsa)
- Eglp2 (Entomoglyceroporin 2): marker via orthology, IEA based on Aqp5 (Rno)
- spok (spookier): implicated via orthology, IEA based on Cyp1a1 (Rno)
- Prip (prip): marker via orthology, IEA based on Aqp5 (Rno)
- ppk16 (pickpocket 16): marker via orthology, IEA based on Scnn1b (Rno)
- lilli (lilliputian): marker via orthology, IEA based on Aff4 (Rno)
- CatB (Catalase B): implicated via orthology, IEA based on CAT (Hsa), Cat (Rno) | marker via orthology, IEA based on Cat (Rno)
- Abca3 (ATP binding cassette subfamily A member 3): implicated via orthology, IEA based on ABCA3 (Hsa)
- Spn28F (Serpin 28F): implicated via orthology, IEA based on SERPINC1 (Hsa)
- GstT1 (Glutathione S transferase T1): implicated via orthology, IEA based on GSTT1 (Hsa)
- lectin-21Cb (lectin-21Cb): marker via orthology, IEA based on Sftpd (Rno)
- kay (kayak): marker via orthology, IEA based on Fos (Rno)
- Fadd (Fas-associated death domain): marker via orthology, IEA based on Fadd (Rno)
- Axn (Axin): marker via orthology, IEA based on Axin2 (Rno)
- Tl (Toll): marker via orthology, IEA based on Tlr2 (Rno), Tlr4 (Rno) | implicated via orthology, IEA based on TLR2 (Hsa), Tlr2 (Rno), Tlr4 (Rno)
- XNP (XNP): marker via orthology, IEA based on ATRX (Hsa)
- cd (cardinal): implicated via orthology, IEA based on MPO (Hsa)
- TkR99D (Tachykinin-like receptor at 99D): implicated via orthology, IEA based on Tacr1 (Rno)
- Decay (Death executioner caspase related to Apopain/Yama): marker via orthology, IEA based on Casp3 (Rno)
- Got1 (Glutamate oxaloacetate transaminase 1): marker via orthology, IEA based on Got1 (Rno)
- CG42816 (uncharacterized protein): implicated via orthology, IEA based on ABCA3 (Hsa)
- eya (eyes absent): marker via orthology, IEA based on Eya1 (Rno)
- ppk (pickpocket): marker via orthology, IEA based on Scnn1b (Rno)
- Nos (Nitric oxide synthase): marker via orthology, IEA based on Nos2 (Rno), Nos3 (Rno)
- HP1b (Heterochromatin Protein 1b): implicated via orthology, IEA based on CBX5 (Hsa)
- Spn88Ea (Serpin 88Ea): implicated via orthology, IEA based on SERPINC1 (Hsa)
- MAGE (MAGE): implicated via orthology, IEA based on NSMCE3 (Hsa)
- Ho (Heme oxygenase): marker via orthology, IEA based on Hmox1 (Rno)
- so (sine oculis): marker via orthology, IEA based on SIX1 (Hsa), Six1 (Rno)
- p53 (p53): implicated via orthology, IEA based on Tp53 (Rno)
- fkh (fork head): marker via orthology, IEA based on Foxa1 (Rno)
- mys (myospheroid): implicated via orthology, IEA based on Itgb2 (Rno)
- Rrp1 (Recombination repair protein 1): marker via orthology, IEA based on Apex1 (Rno)
- phtm (phantom): marker via orthology, IEA based on Cyp2b1 (Rno)
- Cyp305a1 (Cytochrome P450 305a1): marker via orthology, IEA based on Cyp2b1 (Rno)
- lectin-24A (lectin-24A): marker via orthology, IEA based on SFTPD (Hsa) | implicated via orthology, IEA based on SFTPD (Hsa)
- sphe (spheroide): implicated via orthology, IEA based on Elane (Rno)
- Spn (Spinophilin): marker via orthology, IEA based on PPP1R9B (Hsa)
- Ance (Angiotensin converting enzyme): implicated via orthology, IEA based on Ace (Rno) | marker via orthology, IEA based on Ace (Rno), Ace2 (Rno)
- Ire1 (Inositol-requiring enzyme-1): marker via orthology, IEA based on Ern1 (Rno)
- cact (cactus): marker via orthology, IEA based on Nfkbia (Rno)
- Pak (p21-activated kinase): implicated via orthology, IEA based on Pak1 (Rno)
- Spn42Dd (Serpin 42Dd): implicated via orthology, IEA based on SERPINC1 (Hsa)
- Spn28Da (Serpin 28Da): implicated via orthology, IEA based on SERPINC1 (Hsa)
- Spn88Eb (Serpin 88Eb): implicated via orthology, IEA based on SERPINC1 (Hsa)
- Egfr (Epidermal growth factor receptor): marker via orthology, IEA based on EGFR (Hsa), Egfr (Rno) | implicated via orthology, IEA based on Erbb2 (Rno)
- Pc (Polycomb): marker via orthology, IEA based on CBX7 (Hsa)
- qua (quail): marker via orthology, IEA based on Gsn (Rno)
- Marf (Mitochondrial assembly regulatory factor): marker via orthology, IEA based on Mfn1 (Rno), Mfn2 (Rno)
- Cyp304a1 (Cytochrome P450 304a1): marker via orthology, IEA based on Cyp2b1 (Rno)
- Spn53F (Serpin 53F): implicated via orthology, IEA based on SERPINC1 (Hsa)
- CG10211 (uncharacterized protein): implicated via orthology, IEA based on MPO (Hsa)
- CG31213 (uncharacterized protein): implicated via orthology, IEA based on ABCA3 (Hsa)
- Tollo (tollo): implicated via orthology, IEA based on Tlr4 (Rno)
- Ptp4E (Protein tyrosine phosphatase 4E): marker via orthology, IEA based on PTPRB (Hsa)
